# cortical cytoskeleton

Organism: Gallus gallus
Source: Gene Ontology annotations
Aspect: cellular component
Evidence codes: IBA biological aspect of ancestor; IDA direct assay; IEA electronic annotation; ISS sequence or structural similarity; TAS traceable author statement

The portion of the cytoskeleton that lies just beneath the plasma membrane.

Genes annotated directly (5):
- ARPC5L (actin related protein 2/3 complex subunit 5 like): is active in, IBA
- BASP1 (brain abundant membrane attached signal protein 1): located in, IDA PMID:2148567; TAS PMID:9024697
- CAPZA1 (capping actin protein of muscle Z-line alpha subunit 1): is active in, IBA
- CTTN (cortactin): located in, IEA; ISS
- EPB41L2 (erythrocyte membrane protein band 4.1 like 2): is active in, IBA

Genes annotated directly: located in, IEA (11):
- SPTBN1 (spectrin beta, non-erythrocytic 1)
- SLC4A1 (solute carrier family 4 member 1)
- CAPZB (capping actin protein of muscle Z-line beta subunit)
- NOS2 (nitric oxide synthase 2)
- TMOD1 (tropomodulin 1)
- MYH9 (myosin, heavy chain 9, non-muscle)
- TRPC4 (transient receptor potential cation channel subfamily C member 4)
- MPP1 (membrane palmitoylated protein 1)
- TPM4 (tropomyosin 4)
- DMTN (dematin actin binding protein)
- SPTAN1 (spectrin alpha, non-erythrocytic 1)

Genes annotated directly: is active in, IBA | located in, IEA (4):
- GYPC (glycophorin C)
- CAPZA3 (capping actin protein of muscle Z-line alpha subunit 3)
- EPB41 (erythrocyte membrane protein band 4.1)
- CAPZA2 (capping actin protein of muscle Z-line alpha subunit 2)

Further genes annotated to more specific terms (56):
- DLC1 (DLC1 Rho GTPase activating protein)
- SHROOM3 (shroom family member 3)
- LOC107056280 (drebrin-like)
- PPP1R19L (protein phosphatase 1 regulatory subunit 9 like)
- PPP1R9A (protein phosphatase 1 regulatory subunit 9A)
- LLGL1 (LLGL1, scribble cell polarity complex component)
- CLDN5 (claudin 5)
- MTSS1L (MTSS1L, I-BAR domain containing)
- SHROOM1 (shroom family member 1)
- RDX (radixin)
- MYO1A (myosin IA)
- GSN (gelsolin)
- CAP1 (cyclase associated actin cytoskeleton regulatory protein 1)
- LLGL2 (LLGL2, scribble cell polarity complex component)
- AKAP13 (A-kinase anchoring protein 13)
- PDLIM7 (PDZ and LIM domain 7)
- PPP1R19B (protein phosphatase 1 regulatory subunit 19B)
- MAPRE1 (microtubule associated protein RP/EB family member 1)
- HCLS1 (hematopoietic cell-specific Lyn substrate 1)
- ACTN1 (actinin, alpha 1)
- ANLN (anillin actin binding protein)
- RTKN (rhotekin)
- EEF1A1 (eukaryotic translation elongation factor 1 alpha 1)
- DFNB59 (deafness, autosomal recessive 59)
- ACTN2 (actinin alpha 2)
- WDR1 (WD repeat domain 1)
- ACTN4 (actinin, alpha 4)
- MED28 (mediator complex subunit 28)
- VCL (vinculin)
- HIP1 (huntingtin interacting protein 1)
- DBNL (drebrin like)
- SLC2A1 (solute carrier family 2 member 1)
- CDH2 (cadherin 2)
- DBN1 (drebrin 1)
- SPTB (spectrin beta, erythrocytic)
- CDH1 (cadherin 1)
- NUMA1 (nuclear mitotic apparatus protein 1)
- NF2 (neurofibromin 2)
- FCHSD1 (FCH and double SH3 domains 1)
- LOC421441 (spectrin beta chain, brain 4-like)
- GMFB (glia maturation factor beta)
- SPTBN2 (spectrin beta, non-erythrocytic 2)
- PCLO (piccolo presynaptic cytomatrix protein)
- MLPH (melanophilin)
- SHROOM2 (shroom family member 2)
- LANCL2 (LanC like 2)
- BSN (bassoon presynaptic cytomatrix protein)
- PRKCB (protein kinase C beta)
- MAEA (macrophage erythroblast attacher, E3 ubiquitin ligase)
- PLEKHH2 (pleckstrin homology, MyTH4 and FERM domain containing H2)
- HIP1R (huntingtin interacting protein 1 related)
- SAMD14 (sterile alpha motif domain containing 14)
- SPTBN5 (spectrin beta, non-erythrocytic 5)
- MYRIP (myosin VIIA and Rab interacting protein)
- RAPGEF3 (Rap guanine nucleotide exchange factor 3)
- KRT24 (keratin 24)

Identifier: GO:0030863
Parent terms: is a cytoskeleton; part of cell cortex
Child terms with annotated genes: cortical actin cytoskeleton (57); cortical microtubule cytoskeleton (2); cytoskeleton of presynaptic active zone (2)
